# succinate metabolic process

Organism: Homo sapiens
Source: Harmonizome dataset GO Biological Process Annotations 2015
Set type: biological process

The chemical reactions and pathways involving succinate, also known as butanedioate or ethane dicarboxylate, the dianion of succinic acid. Succinate is an important intermediate in metabolism and a component of the TCA cycle. (Gene Ontology, GO_0006105)

Genes (11):
ALDH5A1, GAD1, GAD2, GHR, SDHA, SDHB, STAT5A, STAT5B, SUCLA2, SUCLG1, SUCLG2

Link: http://amigo.geneontology.org/amigo/term/GO:0006105
